# TG(20:3n6/18:4(6Z,9Z,12Z,15Z)/o-18:0)

Organism: Homo sapiens
Source: Harmonizome dataset HMDB Metabolites of Enzymes
Set type: metabolite
Association: protein-metabolite associations by manual literature curation
Measurement: association by literature curation

Genes (34):
APOA1 APOA4 APOA5 APOB APOC3 APOE CD36 CEL CES1 CETP CPT1A CPT1B CPT2 DGAT1 DGAT2 LIPA LIPC LIPE LIPF LIPG LPL MGLL MOGAT1 MOGAT2 MOGAT3
MTTP P4HB PLB1 PNLIP PNLIPRP1 PNLIPRP2 PNPLA3 PNPLA4 SLC27A1

Link: http://www.hmdb.ca/metabolites/HMDB53952
